GO term: transition metal ion transmembrane transporter activity
Species: Mus musculus
Database: Gene Ontology annotations
Description: Enables the transfer of transition metal ions from one side of a membrane to the other. A transition metal is an element whose atom has an incomplete d-subshell of extranuclear electrons, or which gives rise to a cation or cations with an incomplete d-subshell. Transition metals often have more than one valency state. Biologically relevant transition metals include vanadium, manganese, iron, copper, cobalt, nickel, molybdenum and silver.
Identifier: GO:0046915
Parent terms: is a metal ion transmembrane transporter activity
Child terms with annotated genes: copper ion transmembrane transporter activity (8); iron ion transmembrane transporter activity (10); manganese ion transmembrane transporter activity (9); zinc ion transmembrane transporter activity (28); silver ion transmembrane transporter activity (1); cadmium ion transmembrane transporter activity (2); cobalt ion transmembrane transporter activity (3); nickel cation transmembrane transporter activity (2); vanadium ion transmembrane transporter activity (1)
Aspect: molecular function
Evidence codes: IEA electronic annotation; ISO sequence orthology

Genes annotated directly (4):
- Slc11a1 (solute carrier family 11 (proton-coupled divalent metal ion transporters), member 1): enables, IEA; ISO
- Slc11a2 (solute carrier family 11 (proton-coupled divalent metal ion transporters), member 2): enables, IEA; ISO
- Slc30a1 (solute carrier family 30 (zinc transporter), member 1): enables, IEA
- Slc30a10 (solute carrier family 30, member 10): enables, IEA

Further genes annotated to more specific terms (41):
- Atp2c1 (ATPase, Ca++-sequestering)
- Atp2c2 (ATPase, Ca++ transporting, type 2C, member 2)
- Atp7a (ATPase, copper transporting, alpha polypeptide)
- Atp7b (ATPase, copper transporting, beta polypeptide)
- Mcoln1 (mucolipin 1)
- Mcoln2 (mucolipin 2)
- Mmgt1 (membrane magnesium transporter 1)
- Mmgt2 (membrane magnesium transporter 2)
- Slc25a28 (solute carrier family 25, member 28)
- Slc25a37 (solute carrier family 25, member 37)
- Slc30a2 (solute carrier family 30 (zinc transporter), member 2)
- Slc30a3 (solute carrier family 30 (zinc transporter), member 3)
- Slc30a4 (solute carrier family 30 (zinc transporter), member 4)
- Slc30a5 (solute carrier family 30 (zinc transporter), member 5)
- Slc30a6 (solute carrier family 30 (zinc transporter), member 6)
- Slc30a7 (solute carrier family 30 (zinc transporter), member 7)
- Slc30a8 (solute carrier family 30 (zinc transporter), member 8)
- Slc30a9 (solute carrier family 30 (zinc transporter), member 9)
- Slc31a1 (solute carrier family 31, member 1)
- Slc31a2 (solute carrier family 31, member 2)
- Slc39a1 (solute carrier family 39 (zinc transporter), member 1)
- Slc39a10 (solute carrier family 39 (zinc transporter), member 10)
- Slc39a11 (solute carrier family 39 (metal ion transporter), member 11)
- Slc39a12 (solute carrier family 39 (zinc transporter), member 12)
- Slc39a13 (solute carrier family 39 (metal ion transporter), member 13)
- Slc39a14 (solute carrier family 39 (zinc transporter), member 14)
- Slc39a2 (solute carrier family 39 (zinc transporter), member 2)
- Slc39a3 (solute carrier family 39 (zinc transporter), member 3)
- Slc39a4 (solute carrier family 39 (zinc transporter), member 4)
- Slc39a5 (solute carrier family 39 (metal ion transporter), member 5)
- Slc39a6 (solute carrier family 39 (metal ion transporter), member 6)
- Slc39a7 (solute carrier family 39 (zinc transporter), member 7)
- Slc39a8 (solute carrier family 39 (metal ion transporter), member 8)
- Slc39a9 (solute carrier family 39 (zinc transporter), member 9)
- Slc40a1 (solute carrier family 40 (iron-regulated transporter), member 1)
- Slc46a3 (solute carrier family 46, member 3)
- Tfrc (transferrin receptor)
- Tmem165 (transmembrane protein 165)
- Trpm2 (transient receptor potential cation channel, subfamily M, member 2)
- Trpm3 (transient receptor potential cation channel, subfamily M, member 3)
- Trpm7 (transient receptor potential cation channel, subfamily M, member 7)
